Organism: Drosophila melanogaster
Source: Alliance of Genome Resources curated wild-type expression

Genes expressed here (1):
- Mip (Myoinhibiting peptide precursor): (adult stage, in situ reporter) PMID:29158481

Structure: adult abdominal ventral anterior lateral (female) dsx/Mip neuron
Doublesex and myoinhibitory peptide (Mip)-expressing local interneuron of the adult female that has its soma in a relatively ventral and lateral location in the anterior abdominal neuromere (Jang et al., 2017). There are two of these cells per hemisphere in the female and there is no male equivalent (Jang et al., 2017). It extensively innervates the abdominal ganglion, where it has input and output terminals, it also sends an axon along the midline to the metathoracic neuromere, where it has presynaptic terminals (Jang et al., 2017). Its activity is required for normal mating receptivity in virgin flies (Jang et al., 2017).
Identifier: FBbt:00047368
Synonyms: vAL neuron; ventral abdominal lateral neuron; ventral anterior lateral neuron of the AG
Parent terms: is a adult abdominal doublesex (female) neuron; is a adult myoinhibitory peptide neuron; is a female-specific neuron; is a adult interneuron; part of adult ventral nerve cord
